Organism: Arabidopsis thaliana
Source: AGRIS AtRegNet

Confirmed direct targets, PMID 25533953 (1):
- BGLU46 (beta glucosidase 46)

Transcription factor: HAM1 (AT2G45160)
